Disease: Premature Menopause
Species: Homo sapiens
Database: DisGeNET, all sources
UMLS: C0025322
Class: Disease or Syndrome

Score 0.3 or more (5):
- PGRMC1 (progesterone receptor membrane component 1)
- BMPR1B (bone morphogenetic protein receptor type 1B)
- FOXO4 (forkhead box O4)
- DACH2 (dachshund family transcription factor 2)
- BMPR1B-DT (BMPR1B divergent transcript)

Score 0.1 to 0.3 (66):
- ACAT2 (acetyl-CoA acetyltransferase 2)
- FOXL2 (forkhead box L2)
- CYP8B1 (cytochrome P450 family 8 subfamily B member 1)
- FMR1 (fragile X messenger ribonucleoprotein 1)
- FSHR (follicle stimulating hormone receptor)
- NR5A1 (nuclear receptor subfamily 5 group A member 1)
- HMGCR (3-hydroxy-3-methylglutaryl-CoA reductase)
- BMP15 (bone morphogenetic protein 15)
- NR1H4 (nuclear receptor subfamily 1 group H member 4)
- NR1H3 (nuclear receptor subfamily 1 group H member 3)
- CIDEB (cell death inducing DFFA like effector b)
- POF1B (POF1B actin binding protein)
- DGAT2 (diacylglycerol O-acyltransferase 2)
- DIAPH2 (diaphanous related formin 2)
- NOBOX (NOBOX oogenesis homeobox)
- STAG3 (STAG3 cohesin complex component)
- GALT (galactose-1-phosphate uridylyltransferase)
- FIGLA (folliculogenesis specific bHLH transcription factor)
- MCM8 (minichromosome maintenance 8 homologous recombination repair factor)
- PSMC3IP (PSMC3 interacting protein)
- NUP107 (nucleoporin 107)
- HFM1 (helicase for meiosis 1)
- EIF2B1 (eukaryotic translation initiation factor 2B subunit alpha)
- PMM2 (phosphomannomutase 2)
- POLG (DNA polymerase gamma, catalytic subunit)
- TP63 (tumor protein p63)
- EIF2B4 (eukaryotic translation initiation factor 2B subunit delta)
- EIF2B2 (eukaryotic translation initiation factor 2B subunit beta)
- MRPS22 (mitochondrial ribosomal protein S22)
- AARS2 (alanyl-tRNA synthetase 2, mitochondrial)
- AMH (anti-Mullerian hormone)
- FAS (Fas cell surface death receptor)
- FASLG (Fas ligand)
- CASP10 (caspase 10)
- ESR1 (estrogen receptor 1)
- B4GALNT1 (beta-1,4-N-acetyl-galactosaminyltransferase 1)
- GDF9 (growth differentiation factor 9)
- INHA (inhibin subunit alpha)
- LMNA (lamin A/C)
- NBN (nibrin)
- NPHP1 (nephrocystin 1)
- PRKCD (protein kinase C delta)
- PTH2R (parathyroid hormone 2 receptor)
- BRD2 (bromodomain containing 2)
- MCM3AP (minichromosome maintenance complex component 3 associated protein)
- EIF2B3 (eukaryotic translation initiation factor 2B subunit gamma)
- EIF2B5 (eukaryotic translation initiation factor 2B subunit epsilon)
- USP8 (ubiquitin specific peptidase 8)
- PREPL (prolyl endopeptidase like)
- IQCB1 (IQ motif containing B1)
- RASGRP1 (RAS guanyl releasing protein 1)
- SDCCAG8 (SHH signaling and ciliogenesis regulator SDCCAG8)
- CEP164 (centrosomal protein 164)
- LARS2 (leucyl-tRNA synthetase 2, mitochondrial)
- SPIDR (scaffold protein involved in DNA repair)
- IFT54 (intraflagellar transport 54)
- ERAL1 (Era like 12S mitochondrial rRNA chaperone 1)
- NPHP3 (nephrocystin 3)
- INVS (inversin)
- RIN2 (Ras and Rab interactor 2)
- WDR19 (WD repeat domain 19)
- CDH23 (cadherin related 23)
- DCAF17 (DDB1 and CUL4 associated factor 17)
- CEP290 (centrosomal protein 290)
- NPHP4 (nephrocystin 4)
- CASTOR3P (CASTOR family member 3, pseudogene)

Score below 0.1, mostly text-mined (226):
PIK3CA, PIK3CB, PIK3CD, PIK3CG, AR, BRCA1, ADAMTS19, PTEN, AIRE, CYP19A1, FOXO3, AFF2, IL6, PRL, TGFBR3, SALL4, NANOS3, AGTR2, BDNF, BNC1, BMPR2, CD38, CDKN1B, CYP2B6, DAZL,
ESR2, FANCA, FOXE1, MTOR, GPR3, HTC2, IFI27, IL2, KITLG, MSH4, MSH5, MTHFR, POU5F1, PSMD9, CXCL12, SHBG, SHOX, HNF1B, MSC, SEMA6C, ZNRD2, DCTN6, DMC1, SIRT1, HARS2,
TMED7, WNT4, CPEB1, SYCE1, MCM9, TICAM2, MIR144, MIR146A, TMED7-TICAM2, PGR-AS1, H3P23, ACTB, ACVR2B, PARP1, AHR, AKT1, ALB, AMHR2, KLK3, BAX, BCKDHB, BMP2, BMP4, BRCA2, CALCA,
CAV1, RUNX2, CD19, CD63, CDK1, COMT, CRP, CSF1R, CYB5A, CYP2C19, CYP7A1, DBH, DDX3X, TIMM8A, DLX5, DLX6, S1PR1, MEGF8, ERCC6, ERN1, F9, FOXO1, FSHB, XRCC6, GC,
GCG, HLA-DRB1, AGFG2, HSD17B4, IGF2R, IL4, INSL3, JAK2, KDR, KIT, LAMC1, LGALS1, LHB, LIF, MMP2, MTRR, TRIM37, GADD45B, NOTCH1, NOTCH2, NPY2R, OXA1L, SERPINE1, PCMT1, PCSK1,
PDPK1, PER1, PLA2G4A, POLD1, POMC, PRIM1, PRLR, REN, RPL10, RPS26, SKP2, TAF4B, TAGLN, PRDX2, TERT, TG, TGFBR2, TNF, TPO, TSC1, TSHB, TYMS, VEGFA, WT1, XPNPEP2,
ZP3, CXCR4, USP9X, PER2, EIF2S2, SELENBP1, EXO1, HACD1, NOG, CER1, KL, ADIPOQ, PUM1, TLK1, CITED2, FST, SH2B2, KHDRBS1, TCFL5, DKK1, ACSL6, FAM215A, SPO11, CNTNAP2, BBS9,
PDCD4, SENP1, GAL, VTA1, SOHLH2, NUDT11, PACC1, CHDH, MEG3, NXF5, EIF4ENIF1, XPO5, C6orf47, IL21, GAS5, LIN28A, ABRAXAS1, BRSK1, SPATA22, CBX2, HELQ, OSR2, HDX, ADAMTS16, POLR3H,
MEIOB, NPAS4, WDR62, TMEM150B, STRA8, TBPL2, MAP3K15, SOHLH1, MIR15A, MIR15B, MIR181A2, MIR190A, MIR21, MIR22, MIR27B, MIR30D, LHX8, MIR379, MIR518C, POU5F1P3, POU5F1P4, MIR449B, MIR644A, RGPD2, HOTAIR,
FMR1-IT1
